# ZNF765 human tf ARCHS4 coexpression

Organism: Homo sapiens
Source: Enrichr library ARCHS4 TFs Coexp
Set type: genes whose expression correlates most with the named gene across public RNA-seq samples
Resource: http://amp.pharm.mssm.edu/archs4

Genes (299):
AC010287.1, AC026248.1, AC027612.3, AC110926.4, AC111200.2, AC156455.2, ACKR2, ACTP1, ADAMTSL3, ADGRF2P, AF111168.1, AGO3, AKAP10, AL023875.1, AL161905.1, AL354828.2, AL590235.1, ALG10B, ALKBH6, ANAPC1P1, AP000357.4, AP1S3, AP3B2, ARHGAP11A, AS3MT,
BBIP1, BCAS4, BDH2P1, C17orf75, C2orf92, C4orf36, C6orf132, CA5A, CATIP, CATSPER2, CBX3P9, CCDC122, CDADC1, CENPV, CEP126, CEP152, CEP89, CH17-125A10.1, CH507-42P11.1, CLGN, COX18, COX6B2, COX6C, CPT1C, CSF2RA,
CSKMT, CTD-2369P2.12, CTD-2521M24.4, CYB5R5, CYP39A1, CYP4F8, DDX50P1, DENND2A, DET1, DGCR5, DISP2, DMBT1L1, DMC1, DMRTA1, DNAAF19, DNAJC22, DNAJC7, DPY19L4, EFCAB12, EIF1B, EIF3LP2, EPB41L4A, ERP29P1, ETF1P2, ETFBKMT,
EXOSC2, FAAP24, FAM186A, FANCD2, FFAR4, FKRP, FLT3LG, FOXA2, FOXB1, FOXL2NB, GAS2, GFM1, GGPS1, GPR157, GTF2H2, GYG2P1, H4C3, HAGH, HAP1, HAUS5, HCAR1, HDIP1, HELB, HERC2P4, HES2,
HMGN2P4, HRH4, IFT70B, IMMP2L, ING1, INGX, INKA2, INSYN1, ITGAE, KCNQ5, KCTD9P2, KIF6, KIN, KIR3DX1, KLHL13, LA16C-431H6.6, LAMB4, LCA5L, LCN15, LCTL, LDB2, LGI1, LINC02210, LLNLF-187D8.1, LMX1A,
LMX1B, LRRC34, LRRD1, LRTM1, LUZP1, LY75, MAPDA, MAPKAPK5, MARVELD3, MDM4, MEX3D, MICA, MISO1, MITD1, MOK, MPLKIP, MPV17L, MRLN, MRPS17P1, MRPS21P1, MRPS28, MTND4P30, MYCBPAP, NDC80, NDUFS4,
NIFKP4, NOS2P3, NPFFR1, NUBPL, NUDT22, NUGGC, NXPH2, OPA3, P2RX5-TAX1BP3, PAX2, PCBD2, PCDHB7, PCDHGA5, PDCL, PIP5KL1, PKD1L2, PKIB, PNKDP1, PNMA8A, POGLUT3, POLB, PPP5D1P, PRSS27, RAD52, RAX2,
RHBDL2, RNASEH2A, RNF103, RNF222, RP1-302G2.5, RP1-4G17.5, RP11-1021N1.1, RP11-115M14.1, RP11-124L9.6, RP11-128B16.5, RP11-1348G14.1, RP11-1415C14.4, RP11-15J10.8, RP11-229P13.2, RP11-244N20.7, RP11-24B13.2, RP11-307A17.2, RP11-371E8.4, RP11-382D8.5, RP11-455G16.1, RP11-480I12.9, RP11-564D11.3, RP11-677N16.1, RP11-804M7.1, RP11-809N15.3,
RP1L1, RP5-1000K24.2, RP5-994D16.11, RPL6P2, RPL7AP8, RPP30, RPS26P35, RPS6KA5, SAXO5, SCLY, SEPTIN11, SERF1A, SF3B6, SHH, SHISA9, SHLD1, SHOX, SLC25A16, SLC25A53, SLC26A8, SLC30A3, SLC35B1, SLC35E3, SLC4A5, SLC51A,
SLC60A2, SLCO5A1, SLFN12L, SLITRK5, SOWAHC, SPACA7, SPACA9, SPIRE2, SPRYD7, SSU72, ST6GALNAC6, STEEP1, STXBP4, SULT1C2, SUPT7L, SUZ12P1, SYCE2, TAS2R4, TBC1D31, TBXA2R, TCAF1P1, TCF23, TCTN1, TENM4, TERF1P5,
TIMM23B, TJAP1, TLCD2, TMEM105, TMEM116, TMEM182, TMEM192, TMSB15A, TMX2-CTNND1, TOX3, TPM3P9, TRAPPC13P1, TRIM5, TRMT9B, TRPM7, TSLIG3C, TTLL13, U2AF1, UBXN2A, USP32P1, USP8, WDR59, WDR83, WTIP, YIPF4,
ZBTB25, ZBTB8A, ZBTB8B, ZCCHC8, ZNF20, ZNF26, ZNF273, ZNF283, ZNF333, ZNF431, ZNF471, ZNF490, ZNF503, ZNF506, ZNF527, ZNF536, ZNF557, ZNF583, ZNF587, ZNF665, ZNF713, ZNF793, ZNF830, ZNF891
